Organism: Homo sapiens
Source: KEA3, Cheng.PPI library
Content: binding partners compiled by Cheng and colleagues

Interacting proteins (87):
- SMAD4 (SMAD family member 4)
- NCK1 (NCK adaptor protein 1)
- DYNLL1 (dynein light chain LC8-type 1)
- CDK11B (cyclin dependent kinase 11B)
- TGFBR1 (transforming growth factor beta receptor 1)
- MAP2K1 (mitogen-activated protein kinase kinase 1)
- CDK5 (cyclin dependent kinase 5)
- GIT1 (GIT ArfGAP 1)
- ACVR1 (activin A receptor type 1)
- ARHGEF2 (Rho/Rac guanine nucleotide exchange factor 2)
- ARHGEF7 (Rho guanine nucleotide exchange factor 7)
- MBP (myelin basic protein)
- DSCAM (DS cell adhesion molecule)
- HDAC2 (histone deacetylase 2)
- MAPK1 (mitogen-activated protein kinase 1)
- TGM2 (transglutaminase 2)
- MYNN (myoneurin)
- ARHGEF6 (Rac/Cdc42 guanine nucleotide exchange factor 6)
- NCK2 (NCK adaptor protein 2)
- YWHAZ (tyrosine 3-monooxygenase/tryptophan 5-monooxygenase activation protein zeta)
- PPM1F (protein phosphatase, Mg2+/Mn2+ dependent 1F)
- FOXL2 (forkhead box L2)
- RAC1 (Rac family small GTPase 1)
- SHC1 (SHC adaptor protein 1)
- CDK5R1 (cyclin dependent kinase 5 regulatory subunit 1)
- EGFR (epidermal growth factor receptor)
- ZC3H7A (zinc finger CCCH-type containing 7A)
- CDK11A (cyclin dependent kinase 11A)
- HSP90AA1 (heat shock protein 90 alpha family class A member 1)
- ARPC1B (actin related protein 2/3 complex subunit 1B)
- CASP1 (caspase 1)
- BAIAP2 (BAR/IMD domain containing adaptor protein 2)
- SH3KBP1 (SH3 domain containing kinase binding protein 1)
- ZNF418 (zinc finger protein 418)
- CSNK2A2 (casein kinase 2 alpha 2)
- LIMK1 (LIM domain kinase 1)
- PLCG1 (phospholipase C gamma 1)
- ABI3 (ABI family member 3)
- RHOJ (ras homolog family member J)
- NF2 (NF2, moesin-ezrin-radixin like (MERLIN) tumor suppressor)
- HGS (hepatocyte growth factor-regulated tyrosine kinase substrate)
- YWHAG (tyrosine 3-monooxygenase/tryptophan 5-monooxygenase activation protein gamma)
- RAC2 (Rac family small GTPase 2)
- ESR1 (estrogen receptor 1)
- SYN1 (synapsin I)
- ATG5 (autophagy related 5)
- DYNLL2 (dynein light chain LC8-type 2)
- BAD (BCL2 associated agonist of cell death)
- BMPR1B (bone morphogenetic protein receptor type 1B)
- PDPK1 (3-phosphoinositide dependent protein kinase 1)
- FRS2 (fibroblast growth factor receptor substrate 2)
- ZNF823 (zinc finger protein 823)
- TGFBR2 (transforming growth factor beta receptor 2)
- RAF1 (Raf-1 proto-oncogene, serine/threonine kinase)
- ERBB2 (erb-b2 receptor tyrosine kinase 2)
- RHOQ (ras homolog family member Q)
- PKLR (pyruvate kinase L/R)
- CDC42 (cell division cycle 42)
- RAC3 (Rac family small GTPase 3)
- GIT2 (GIT ArfGAP 2)
- RHOU (ras homolog family member U)
- DYRK1B (dual specificity tyrosine phosphorylation regulated kinase 1B)
- FLNA (filamin A)
- GRB2 (growth factor receptor bound protein 2)
- BMX (BMX non-receptor tyrosine kinase)
- CTTN (cortactin)
- AKT1 (AKT serine/threonine kinase 1)
- PAK1IP1 (PAK1 interacting protein 1)
- FOXO1 (forkhead box O1)
- IKBKE (inhibitor of nuclear factor kappa B kinase subunit epsilon)
- ELF3 (E74 like ETS transcription factor 3)
- PRKCD (protein kinase C delta)
- SORBS2 (sorbin and SH3 domain containing 2)
- PLK1 (polo like kinase 1)
- ZNF83 (zinc finger protein 83)
- MYLK (myosin light chain kinase)
- ACTA1 (actin alpha 1, skeletal muscle)
- NCF1 (neutrophil cytosolic factor 1)
- PXN (paxillin)
- H4C1 (H4 clustered histone 1)
- COL1A1 (collagen type I alpha 1 chain)
- SMAD2 (SMAD family member 2)
- SMAD1 (SMAD family member 1)
- OXSR1 (oxidative stress responsive kinase 1)
- SMURF1 (SMAD specific E3 ubiquitin protein ligase 1)
- CPLANE1 (ciliogenesis and planar polarity effector complex subunit 1)
- CSNK2A1 (casein kinase 2 alpha 1)

Kinase: PAK1 (p21 (RAC1) activated kinase 1)
